# Hesx1 (homeobox gene expressed in ES cells)

Organism: Mus musculus
Source: TFLink, small-scale evidence

Targets (6):
- Dnmt1 (DNA methyltransferase 1): inferred by curator [TRRUST]; PMID 17931718, 29087512
- Pou1f1 (POU domain, class 1, transcription factor 1): inferred by curator [TRRUST]; PMID 29087512, 17445765
- Lhb (luteinizing hormone beta): inferred by curator [TRRUST]; PMID 29087512, 12063185
- Fshb (follicle stimulating hormone beta): inferred by curator [TRRUST]; PMID 29087512, 17445765
- Cga (glycoprotein hormones, alpha subunit): inferred by curator [TRRUST]; PMID 29087512, 12063185
- Prop1 (paired like homeodomain factor 1): inferred by curator [TRRUST]; PMID 29087512, 17445765
